Gene list: UROKINASE
Organism: Homo sapiens
Source: Harmonizome dataset DGIdb Drug Targets 2026
Set type: drug
Association: protein-drug associations by data aggregation and curation
Measurement: association by data aggregation
Link: https://dgidb.org/results?searchType=drug&searchTerms=UROKINASE

Genes (8):
- SERPINB2 (serpin family B member 2)
- PLAUR (plasminogen activator, urokinase receptor)
- PLAU (plasminogen activator, urokinase)
- PLAT (plasminogen activator, tissue type)
- PLG (plasminogen)
- SERPINE1 (serpin family E member 1)
- PIK3CB (phosphatidylinositol-4,5-bisphosphate 3-kinase catalytic subunit beta)
- PIK3CA (phosphatidylinositol-4,5-bisphosphate 3-kinase catalytic subunit alpha)
